Organism: Rattus norvegicus
Source: Rat Genome Database, Mammalian Phenotype annotations

Genes whose perturbation gives this phenotype (1):
- Prkg2 (protein kinase cGMP-dependent 2): PMID:15466490

Further genes annotated to more specific terms (1):
Nppc

Phenotype: abnormal long bone hypertrophic chondrocyte zone
anomaly of the layer of the epiphyseal plate of a long bone where chondrocytes mature and enlarge
Identifier: MP:0000165
Parent terms: is a abnormal cartilage development; is a abnormal long bone epiphyseal plate morphology
Child terms with annotated genes: decreased width of hypertrophic chondrocyte zone (1)
